KLF9 (KLF transcription factor 9)
Homo sapiens, ChEA3, ReMap ChIP-seq library

Content: genes near the strongest ChIP-seq peaks of the factor, merged over experiments

Putative targets (1454):
CYRIA, RN7SL104P, MYCNOS, MYCN, MYCNUT, MEF2C-AS2, METRN, MIR9-2, FBXL16, NOTCH1, NALT1, MIR4674, ANTKMT, MIDN, POU3F3, PANTR1, ATP5F1D, MIR9-2HG, SOX2, CBARP, CIRBP, CRIP1, PRR34, MIR3619, MIRLET7BHG,
PRR34-AS1, CRIP2, TEDC1, WDR24, ASIC4, HAGHL, CCDC78, MIR4492, CD151, JMJD8, MIR4673, CRACR2B, UPK2, MIR4740, BCL9L, STUB1, GACAT3, PNPLA2, LAMA5, MIR4648, NACC2, BAHCC1, PUSL1, ACAP3, LINC00899,
MALAT1, POLR2L, TSPAN4, MIR23A, MIR9-1, MIR27A, MIR6727, MIR24-2, IRF2BPL, TMEM198, POU3F2, CHPF, RHBDL1, LINC02288, DDX1, SNORA52, CIRBP-AS1, LFNG, RNU5E-7P, PIDD1, RPLP2, CXXC5-AS1, SOX8, TTYH3, LMF1,
PER1, NFIX, RN7SL688P, CXXC5, MIR9-1HG, VGF, CD63, TRMT61A, INTS11, CPTP, RHOT2, VAMP2, RDH5, MIR6726, LINC01159, MIR4669, TMEM250, LINC01977, MIR6883, FASTK, TRIM7, CBX8, CKB, LAMA5-AS1, GMPPA,
INF2, TMUB1, MIR4653, LINC01451, ENTPD2, MIR3132, NPDC1, ITGA7, BLOC1S1, MTSS2, SLC25A22, TRIM41, MIR4638, FAM174C, MIR4258, FLAD1, AGAP3, CKS1B, PANO1, SHC1, SYNGR3, TAS1R3, BCAR1, TNRC18, ZNF598,
PPP1R14B, NPW, GFER, NOXO1, MIR661, RHOF, PLCB3, FOXG1, LINC01089, FOXG1-AS1, SETD1B, CIC, CIAO3, RPS21, NANOS3, AP1S1, LENEP, RN7SL219P, JUNB, MLLT10, GABARAP, LINC01551, PHF23, LINC01962, AKT1,
SKIDA1, CDK5, RNU7-160P, FKBP2, MIR5684, NAT16, SNORD118, APC2, ERF, AHDC1, PIEZO1, ZBTB42, WDR90, TMEM107, ZBTB7B, RPS15, ELP5, GPR137, SLC4A2, HES7, CEND1, TBC1D24, MAPK11, CTDNEP1, NTN3,
SAPCD2, DVL2, SCYL1, SKI, UCKL1, PRDX2, SH3BP2, CBX4, PCBP4, ABHD14A, ABHD14A-ACY1, KIFC2, UCKL1-AS1, MIR6808, ZFTRAF1, EPHA2, TBL3, BORCS6, GDF11, SSBP4, FUT7, KLF16, VEGFB, RNASEH2A, NHERF2,
ZNF512B, MIR7114, MAPK12, MIR4710, NEK6, KISS1R, ARID3A, FOXH1, DBN1, PYGO2, ENTPD8, R3HDM4, NES, FAM89B, ZNRD2, ZNRD2-DT, PPP1R16A, UAP1L1, CDC25B, CENPB, DPM2, ALOXE3, LINC01730, DNAJC4, PIP5KL1,
MIR6768, SOCS3, ISYNA1, HES3, MIR33B, RN7SL619P, MIR6777, GADD45B, ISG15, HES4, FGFRL1, SFXN3, PDZD7, E2F1, TLCD1, RNF151, NTMT1, LOXL1-AS1, E4F1, LTBP3, EHBP1L1, NEK8, SNORA17A, EFNA3, ABCA2,
DNASE1L2, PIM3, PGP, IER2, STX10, C2CD2L, MIR324, SNORA78, LOXL1, SNHG9, RPS2, CLDN7, CACNA1H, DBP, NSMF, SNHG7, ST6GALNAC4, NECAB3, MIR6821, ACY1, ABHD14B, BRICD5, H2AX, LINC02908, KDM6B,
TRAF4, BAD, SNORD4B, TRPT1, SNORD42A, LMNA, NUDT22, MCRIP2, TEDC2, MEX3A, NBAS, SNORA64, H3C4, GATD1, SNORD4A, LRRC45, METTL26, DPAGT1, SPEF1, DLG4, MIRLET7A3, DAZAP1, CENPX, MARCHF9, H2BC5,
ZFP36L2, ANO8, SNORA10, GTPBP3, DIPK1B, CDK4, PRR7-AS1, H2AC7, NOC2L, LINC01126, KLHL17, H4C4, GPR153, EFNA4, RAC3, PDGFB, GREP1, H2BC7, LINC02875, TBX2-AS1, SPATA2L, CNTFR, MILIP, PKMYT1, SEMA4C,
MAFG, GNB2, SNORD42B, AGRN, EEF1A2, KCNH2, PLEKHN1, H1-4, LINC00963, DLL4, ASIC3, MRGBP, PLXND1, MIR4763, RNU6-993P, TMEM88, C9orf50, RN7SL752P, PRR7, MIRLET7B, MIR647, FOSB, ID3, HDAC10, MLST8,
TNK2-AS1, SNORD96A, PCYT2, ERCC1, ICMT-DT, NPB, RPL23A, ACADVL, CASKIN1, REXO1, LASP1, MIR6088, ICMT, CTXN1, JUP, MIR6829, NR1D1, ZMIZ1, TUBB4B, CDT1, SCNN1D, AVPR2, PERM1, BCAN, VPS9D1-AS1,
SNAPC2, OGFR, L1CAM, PTOV1-AS2, SLCO4A1, ACTB, SEMA3B-AS1, CYB5D1, SNORD95, AGAP2, SEMA3B, ZMIZ1-AS1, EML2-AS1, CELSR2, OGFR-AS1, SIRT7, DPF1, EFNA2, MIR1914, RAB34, NDUFB10, RALGDS, SLC34A3, ATXN7L3, SLCO4A1-AS1,
PPM1N, H2BC6, PHF13, GAMT, RPL18, WNT7B, LZTS2, ABHD17A, PRKCG, IER5, GSK3A, EML2, SPHK2, PLEC, RARA-AS1, GPT, TGFBR3L, FAAP20, KLHL21, FLRT1, ELN, MAFK, ADGRB1, WFIKKN1, RNF224,
LEMD1, KAZALD1, LINC02282, MIR6757, GIGYF1, MIR330, ABHD8, RTN2, CCND1, DDA1, NFIC, SNHG19, TRAF7, DVL1, SNORD60, ST6GALNAC6, TBC1D17, DCXR, TONSL, EXOC3L4, CYSRT1, VAV2, NOXA1, TSPAN31, LINC01629,
EXD3, KCNK4, SNORA70, MIR6813, LINC01804, MIR1286, PBXIP1, MIR4749, PNKP, LINC00677, MIR6782, SREBF1, ZNF865, AKT1S1, ACTG1, PAQR4, MIR4758, RBM38, FIZ1, ALYREF, TNFRSF18, MIR4530, H4C5, TNFRSF4, ACTL10,
SAMD10, TNS2, ZNF524, PPP1R13L, RNF208, POLR1G, TNFAIP2, RPL3L, SLC26A1, PLEKHG2, ADGRB2, ZFP36, ZNF48, RPL10, CDKN2C, ANAPC11, RABL6, CCDC183-AS1, ZNF276, RGS19, MYL11, GNG8, EMD, FAF1, COL9A3,
LINC01775, AURKB, OPRL1, LINC00322, MIR6872, TBC1D10B, VPS9D1, MIR135B, PDE4A, SACK1E, SLC2A4, RN7SL836P, PDLIM2, MAN1B1-DT, CSRNP1, PTOV1-AS1, AP5S1, TCF20, MAN1B1, CA11, CDC37, TBX2, AJM1, NRARP, ZBTB7A,
PHPT1, PTMA, FLNA, MIR4254, TNK2, CIMIP2A, TUBGCP6, EN2, NR2F1-AS1, ARC, PTOV1, NEAT1, MAP2K7, GAPDH, SLC33A2, PRPF6, ECI1, PRR19, HMBS, FSCN2, MIR9-3, ANKRD13B, RARG, MIR9-3HG, HS6ST1,
NCOR2, KLC1, MAMDC4, MIR4292, HEXIM1, ADAM15, RACK1, RXRA, MIR181C, LINC00324, LINC01770, FGFR3, GPR62, VASP, GIT1, VWA1, PDGFA, MIR1915HG, IDUA, BEST2, MIR181D, DGKQ, RNU6-1238P, TONSL-AS1, RPP25L,
P3H4, ARHGEF10L, NOS3, SRPK3, FKBP10, HIP1R, SAMD11, USP5, CDCA3, MIR1181, SCRT1, CLDN9, VESTAR, NR2F1, TAFAZZIN, HINFP, CDKN1B, ARHGDIA, SSR4, MIR1915, DNASE1L1, TBC1D10C, STPG3, KREMEN2, IDH3G,
LINC01786, BAG5, SEPTIN1, TMEM278, ANKRD39, RN7SL236P, PAFAH1B3, SQSTM1, COA8, CCDC183, PLXNB3, ANKRD23, LTBP4, CATSPERZ, MGAT4B, NACC1, DEAF1, CRABP2, MIR3186, TRMT1, MIR6893, STPG3-AS1, DCST1-AS1, LYL1, MIR1244-1,
KCNQ2, DGAT1, BMP7, NOL3, CNTFR-AS1, YBX2, PLXNB2, GIPR, CCDC9, MAST1, PCOLCE-AS1, APOLD1, TNFRSF12A, PCOLCE, MIR4298, HSF4, NELFB, BRAT1, ICAM5, BBC3, CLDN6, TSC22D4, S100A10, KRTCAP2, ADSS1,
ZNF784, LCN10, ADISSP, TMEM129, TACC3, SHMT2, TRIM46, CDC42BPG, IRF3, IER5L, LINC00659, TLE3, FBXL15, BCL2L12, UBE2J2, LKAAEAR1, PYCR1, MIR6848, CARNS1, PTGIR, C20orf144, DAND5, ELN-AS1, HSF1, RTBDN,
MAP3K6, PRMT1, BOP1, LSMEM2, MIR425, ESRRA, NYAP1, NDUFAF3, THAP3, THOC6, MPG, MIR191, MIR1276, GNB3, RHBDF1, TMEM141, APRT, PDLIM7, LSP1, LMNB2, PHLDB1, HCFC1R1, TMUB2, UBTF, ARHGEF19,
H2BC8, TIMP2, ASB16-AS1, CYP27B1, TRADD, NUDT14, EDF1, IFFO1, CALY, H2AC8, ANKRD65, PPDPF, METTL25B, GPS1, FBXL8, ZNF580, LAMTOR4, ARHGEF19-AS1, PSD, ISG20L2, MIR1229, DCTN3, ENO3, RAB25, ZNF581,
FERMT3, MIR4658, FSCN1, TRIB2, PFN1, CCDC106, DALRD3, MIR6822, RNU6-758P, SLC17A7, SLC61A1, RFNG, ICAM4, ODAD1, OCEL1, LRCH4, CHRNB1, PLCD3, PROCA1, RAB40C, LINC02166, LRRC25, EMP3, MIR6722, LINC01315,
NXPH4, PPFIA3, EFNA1, BAIAP2, ACBD4, BAIAP2-DT, IFFO2, C19orf73, C8orf58, LDLRAP1, RNU6-9, PTK6, TUBB2B, TRAPPC14, SPACDR, PSMG4, MIR4750, P3H3, PCDH1, FGF11, EIF5A, ARHGAP4, COXFA4L2, MYADM, LINC01679,
SLBP, OGFOD2, FBXO24, TCEA2, NAA10, MED16, CD7, E2F2, MIR4316, CDC42EP1, GPS2, CLCF1, TTLL10-AS1, PPP1CA, MIR642A, SDF4, SOX18, H2AC6, CCDC85C, GRIFIN, MSL1, DACT3-AS1, B3GALT6, LRRC8E, FOXO6,
NDUFS7, ZEB2-AS1, LCN6, H2BC4, TOR4A, HEXIM2, SOX12, SLC50A1, SMCR5, SLC25A11, MYADML2, MACROD1, RNF167, DCST1, DCST2, MOSPD3, VPS28, PLP2, TMEM105, NDOR1, TMEM203, THTPA, ZFHX2, HRC, TPI1,
CARD10, EFNB1, MAF1, RPL29, LINC02280, MICOS13, DPH1, CNIH2, NR2F6, MRPL43, EML1, DACT3, SECTM1, MIR3190, SPACA4, PRRC2B, CXCR5, RNA5SP463, MRPL34, TWNK, HSD11B1L, TNFRSF25, TPRN, CCDC24, EEF1AKMT3,
FIBP, RN7SL381P, WDR6, RTN4RL1, MBLAC1, GARIN5B, CSRP1, MIR152, LINC02870, NHERF1, DOK7, ARID3C, HES6, PRRT2, MIR3615, IL11, LAMTOR2, ARL6IP4, MIR5787, ETV1, RNF44, STIP1, P4HB, CTSW, ATP6AP1,
CEP295NL, CACNG7, CCDC85B, WDR97, IQCE, COX6B2, MIR5088, H3C12, SHARPIN, HAUS7, H2AC17, PTGR3, PSD2-AS1, ARRDC1, MOGAT3, IRF2BP1, ALDH16A1, TMEM102, H2BC17, CYC1, BGN, TAF6, BAIAP3, GADD45GIP1, EFEMP2,
CSK, COPZ2, CNPY4, H3C6, CBX2, PIH1D1, MUC1, TSHZ1, LINC01979, MAZ, FLNC, RHOC, TPGS1, PAGR1, CABLES2, LTC4S, RAB1B, SLC52A2, RAB26, DPM3, OLIG2, U2AF2, ABCB9, CABP7, AGPAT2,
UBQLN4, UBC, TLE6, BRF1, SLC48A1, RN7SL663P, YIF1A, RARA, MNT, CATSPERQ, NEURL4, MKNK2, PSENEN, U2AF1L4, TTLL10, FCN3, SLC25A10, KLF9, TECR, MIR4513, KCNK7, IGFLR1, MED24, TLE2, MIR92B,
PPP1R9B, C19orf25, NAB2, SPRY4-AS1, EDN2, CRAT, TUBB3, HNRNPL, CD2BP2, TRPM4, TLE5, ZGLP1, TMEM190, METTL1, PTPA, ICAM1, CDHR2, UBE2I, MIR5188, TALDO1, GDI1, FBXL19, FBXL19-AS1, PRICKLE3, FDX2,
GET3, TNNI2, GBX2, GNAI2, MIR4284, MATCAP1, FAM131A, STX1A, REEP4, PRAP1, RECQL4, PLEKHH3, RNPEPL1, TUBGCP2, NEMP1, SRMS, LRRC14, ITGA3, AGAP2-AS1, PIK3R2, N4BP3, HR, MIR3188, FNDC11, RNF223,
NOTCH3, TP53, RPS6KB2, DLX2, TMEM151A, ACTL6B, RN7SL356P, OVCA2, ZNF579, JUND, SPINT2, RNU4-68P, PPM1J, DLX2-DT, NAT9, NFKB2, SIGMAR1, TRIR, RENBP, PSRC1, ZNF771, SAP25, SLC38A12, ANKMY1, UHRF1,
ATG101, FREY1, GALT, SEMA4A, TMEM80, PHLDA3, ARRDC5, MIR639, LIN37, INAFM1, DNAJB1, OTX1, CYBA, OST4, MRPL24, MXRA7, EFNB3, SPRY4, ZSWIM4, MVD, LIN7B, MFSD12, JAG2, SNAI3-AS1, LINC00686,
ASPSCR1, BLACAT1, STAP2, STRA6, FAM50A, HDAC11-AS1, WRAP53, MPND, CLCN2, ZMYND19, LBHD2, POLR2H, EMILIN1, UQCC3, HMG20B, MAGIX, JSRP1, TIMM44, TRMT112, PRDX5, BCL3, OAZ1, MIR935, HDAC11, ATP6V0C,
ZEB2, PRR36, GPAA1, PGS1, FBXL6, LBHD1, ACD, NOTUM, MIR429, PARD6A, SNORA73B, CHD2, CDC34, TAGLN2, RNU7-26P, IFRD2, INTS1, VEGFA, ASB6, CACNA1G, SPRYD3, EPS8L2, RAD23A, SCX, TYRO3,
CCAR2, RNU6-236P, SPAG7, DUSP28, PLXNA3, SET, MIR200A, LRRC23, RCOR2, SLC1A5, H4C13, ZNF608, GSN-AS1, SNORA57, MIR200B, MDS2, POP7, CSKMT, ATP6V1F, BSG, SNORA73A, FLNC-AS1, SPATA20, C11orf98, H3C11,
INHA, CACNA1G-AS1, THRA, MVP, ZNF511-PRAP1, MIR6847, CPLANE2, LIMK1, HES1, RAPGEF3, MIR6858, GPR37L1, LCN8, SSNA1, PKM, ANAPC2, TSC2, HSP90AB1, GP1BA, DOT1L, DUS1L, TET3, IRF2BP2, AP3D1, LINC00887,
C1QTNF5, GLI2, TBX6, H1-0, ATF4, CFL1, MED29, CRTC2, JMJD6, FTL, METTL23, AP1G2, ABCB8, CHASERR, MIR6737, PAF1, STK40, ZCCHC3, EXOSC4, ARHGAP45, NTHL1, IFI30, LINC00945, SERTAD1, IL11RA,
MIR3180-5, MPV17L2, ANKRD34A, FAM222A, MYO1C, ZNF511, MIR6515, POLR3GL, B3GNT9, SLC6A8, MIR612, PNCK, MFRP, JUN, NOP2, GCAT, NCS1, PKD1, CALR, MIR3175, LIX1L, MIR6864, GPR162, USE1, DMPK,
TMEM238, KMT5C, IMPDH2, HNRNPF, EEIG1, SLC2A1-DT, CORO2B, RASGRP2, VPS18, SLC2A1, CD164L2, RN7SL265P, TMEM145, JUN-DT, ATG9B, NPAS1, ZFP36L1, SOX4, RPS6KB2-AS1, MIR6865, MC1R, CDK10, MIR99AHG, SGCA, HGH1,
H1-5, PKN3, NR4A1, CNTNAP1, MXRA8, ANKRD13D, SNHG3, ARRDC1-AS1, RCC1, GPR84, FOS, EHMT1, ZFHX4, RPL28, MAP7D1, MIR132, MRPL20, LSM4, TRAPPC3, TRIM8, NAA80, BICDL3P, IGSF9B, HYAL3, ATP6V0E2,
MADCAM1, MIR212, ZFHX4-AS1, ACAP1, RNY4P36, DDIT4-AS1, EGR1, MIR6800, DDIT4, MIR3125, TNPO2, RNF26, CREB3L4, TRIP6, SNED1, SLC39A4, MIR4281, MSLN, B4GALT2, LINC01978, SNCB, EIF4E1B, PPP4C, CPSF1, GIPC1,
ESYT1, ZC3H10, RAI1-AS1, RNF31, USHBP1, RN7SKP249, SERPINE1, MIR6875, PSME2, GP1BB, IGDCC3, MRPL12, SEPTIN5, EIF4A1, TRABD2A, MSRB1, CARMIL2, BCL11A, GAL3ST4, GZMM, CCN5, ADCK5, SLC39A1, TMEM184A, ANKLE1,
MINCR, RN7SL684P, LCN15, EMC9, BABAM1, CAPNS1, AGBL5-IT1, BRSK2, YPEL3, TMSB10, TNS1, PACS2, MIR7703, MCM7, MIR4647, HSPB1, AP4M1, AMZ1, ABHD11, POU3F4, KCNJ9, SENP3-EIF4A1, SENP3, BTBD2, KHK,
UTP11, IL17C, FCHO1, EHD1, SNORA48, MCAM, SYTL1, LTO1, RPL41, H2AC16, PTPRCAP, MIR6787, SLC6A9, CCR10, SPEM2, ADM5, UBXN1, RPS10P7, ABCA7, MAP3K11, CCDC9B, COLGALT1, MRPL4, NTSR1, KCNJ10,
TAFA3, TMEM91, RMND5B, MIR8085, HIC1, PCNX3, CHMP6, MUS81, RN7SL657P, RPL36, COL6A1, MIR7112, ABHD15, H1-3, BICDL2, RNU5B-1, H4C2, NHLRC4, PIGQ, NR2C2AP, SAMD14, GANAB, TGFB1, FHL3, CSPG4,
MIR4505, GIPC3, MTA2, CCDC33, SERPINH1, COL16A1, GRN, PEX16, IGFBP2, ZBTB48, ZNF696, SNORD10, LRP8, INTS5, MIR4516, RAP1GAP, LINC01270, SARS1, EGFL7, FUOM, MIR6794, PPP1R15A, MIR6769A, ITGB7, TMEM210,
SIVA1, IGSF8, MIR6849, LINC01220, LRP8-DT, EPHB3, HMGN4, MIR1234, OBSL1, MIR3189, MICALL2, TCF7L2, DMWD, GPSM1, H3C2, ROM1, CA14, SLC35B2, TRIM47, SNORA67, SEMA6B, CTRB1, SHKBP1, ATP6V0B, SDF2L1,
CTF1, LINC01271, EML3, C16orf86, SOX9, SH2D3C, SLC12A9-AS1, ACTN4, LGALS1, PSME1, SFTPC, LRRC26, PNPLA6, SALL1, ZNF213-AS1, KMT2B, CACNG8, BCL6, CD68, DGUOK-AS1, FES, TUT1, EEF1AKMT4-ECE2, ALG3, CDK9,
PRCC, SLC16A3, CUEDC2, MFNG
